Phenotype: Reduced factor XIII activity
Species: Homo sapiens
Database: Human Phenotype Ontology gene annotations
Description: Decreased activity of coagulation factor XIII (also known as fibrin stabilizing factor). Activated Factor XIII cross-links fibrin polymers solidifying the clot.
Identifier: HP:0008357
Parent terms: is a Abnormality of the common coagulation pathway
Child terms with annotated genes: Factor XIII subunit A deficiency (1); Factor XIII subunit B deficiency (1)

Genes with this phenotype in their diseases (6):
- PTPN11 (protein tyrosine phosphatase non-receptor type 11): Noonan syndrome 1 (OMIM:163950)
- F13A1 (coagulation factor XIII A chain): Congenital factor XIII deficiency (ORPHA:331, very frequent); factor XIII, A subunit, deficiency of (OMIM:613225, 2/2)
- F13B (coagulation factor XIII B chain): Congenital factor XIII deficiency (ORPHA:331, very frequent); factor XIII, b subunit, deficiency of (OMIM:613235, 3/3)
- BRAF (B-Raf proto-oncogene, serine/threonine kinase): Noonan syndrome 1 (OMIM:163950)
- SLC37A4 (solute carrier family 37 member 4): congenital disorder of glycosylation, type IIw (OMIM:619525, 1/1)
- MAP2K1 (mitogen-activated protein kinase kinase 1): Noonan syndrome 1 (OMIM:163950)
